# thiosulfate transmembrane transporter activity (GO:0015117)

Organism: Mus musculus
Source: miEAA, GO Annotations indirect mature

microRNAs (1):
mmu-miR-362-5p
